# Lidocaine hydrochloride

Organism: Homo sapiens
Source: DSigDB
Evidence: PubChem bioassay activity

Targets (1):
- VCP (valosin containing protein)
